Organism: Homo sapiens
Source: TFLink, small- and large-scale evidence (part 2 of 2)

Targets, continued:
TPRA1 FBXO22 RARS1 SMAP2 NDUFV3 RAD9B BIRC5 HAUS5 PABPN1 SLC16A3 NMT1 PRICKLE4 CYP4F11 ZNF197 ZNF483 TERF2 EIF3B PMS1 SLCO2B1 SPMIP4 PTOV1 QTGAL ATPSCKMT POFUT1 ATP13A2
ROBO2 GMIP AGFG1 ASPHD1 FSTL3 NETO2 RAD51C GGH SERF2 MRNIP RSBN1L TWF2 LARP1 RARA RBX1 PDIK1L NBEAL2 EFCAB5 WWC2 FUZ RAP1B ADIPOR1 PRKAR1A TRGV1 LIMS1
H2BC11 PPP2R5E COBLL1 NTSR2 TCEA2 VASH2 CCN1 SCRIB CCDC138 H2AC11 LYL1 SLC29A4 MARK3 HNRNPR OGFOD3 UGGT2 PPP1R3D GATA2 PTPN18 RPL13 LRP5L PACSIN3 NFATC3 IER2 ABCC5
TUBE1 KCNAB2 STYXL1 SPEF1 MEX3A HAPLN1 SLC25A43 TASOR NARF MTFR1L MCRIP1 PAXX HSPA4 VAV1 EPS8 WASL SETMAR OGDH SPSB2 SLX4IP TOP3B PGAM2 SPEG ZSWIM3 TRIM15
ATG16L1 NR2C1 TIAL1 NAA38 MORN1 SCRN3 FBXO44 SLC22A23 CCDC12 ZSWIM8 TXNL4A MIS12 NRN1L UBXN6 PRR5 BORCS5 SF3B2 NFIC CYB5D2 TMEM107 TNFSF12 HOMER3 NCOA7 FBXL13 MGAT1
ATP6AP1 IMP4 HEATR6 ELMOD2 PALLD BAZ2A ERC1 SF3B6 TM2D1 PGAM1 MIER1 TXNDC12 ZMYM2 JMJD4 EP400 DENND11 ASB3 E4F1 DEF8 ATPAF1 ARIH1 STX8 GSDMB RAB2A EIF2AK1
CRIM1 UVSSA MRPS11 FOXP3 AK2 SNRPD3 NCAPH DPAGT1 NCAM2 POLR1C PFKL SERBP1 GRN DDX21 EXOSC3 DARS2 LPCAT3 EIF4A2 MRE11 WDR90 DMAC2 NDUFAB1 CHMP3 TAP1 ZNF277
MYCBP TAOK1 AMDHD2 RAPGEFL1 MRPL32 CORO2B RAD1 BEX1 THRSP ZNF146 SERPINA1 TCHP TM2D3 COLGALT1 DYRK1B ADSL CINP GCC2 PTK7 CUEDC1 ERGIC3 FAM193A FANCC ZDHHC5 EMP2
PPA2 BOD1 LAMC3 SCAI IRF2BP2 BCAR1 NKIRAS1 FARP1 UBE2V2 THUMPD2 MFSD2B AIFM3 ACP1 EIF2AK4 DIP2A MFSD12 CLMN NR2F6 FAM168B NEK7 AIMP2 GAL3ST1 ICMT PKDCC SYCP3
LIG4 PBRM1 DMAC2L CEP20 RAD9A ANKIB1 PSMB9 RBBP7 GTF2A2 KDM2B RITA1 PNPLA7 CYP27B1 TMEM230 ELF1 AJUBA ACADM SIRT1 PSMC2 SHBG COA8 YTHDF2 DCUN1D2 EGLN2 PIGO
ERLEC1 DUS1L C19orf48P MAEA A1BG IP6K1 DCUN1D3 FAF2 TBPL1 ATP7B KRI1 IGDCC3 PTTG1 POU5F1 PIM1 TLK2 SPATA18 UBE2L3 MAP3K12 COG8 TMEM247 RPS13 ANKRD9 APEX1 CDC7
ADRA2A RTL8C ABL1 YIF1A TEP1 TMEM39A INO80C WASHC3 CCDC59 ZBTB35 ERCC2 STOX1 ZNF696 ANKRD13C-DT CCDC92 LONRF1 HOXD10 THAP3 PSMC5 DESI1 ALG2 SLC6A11 ZFAND1 ACAD11 TESK1
ANXA9 F8 SURF2 RASA1 SNRPG HECTD1 HNRNPD TNFSF13 PPP1R2 ZNF780A METTL4 GALNT1 GATA5 SECTM1 NHERF1 TOM1 RGCC SUPT20H LYSMD4 NUSAP1 GALK2 GK CTR9 DUSP10 FHOD1
BPNT2 NRAS PCNA ARL4A GPD1 ALDH4A1 ZNF544 CWC22 TMEM9 NDUFAF6 ANK1 SLC27A3 CCSAP FBXO10 UNC13B ACOX2 KDM2A SEC61A1 USP22 PNP PHF13 RASSF4 LCN2 RWDD2B BICRAL
FBXO48 PRMT7 PGBDF MPV17 GJC3 PXN EXD3 SHISA5 CPTP CFAP53 TUBB4B NRDC RNF31 POLD2 GTF2H3 FYB2 CAPZA1 ADAM10 PLEKHA6 FBF1 NDUFC2 NAP1L1 IGHMBP2 WFDC3 PPP2R5B
PCIF1 ANKRD13D SETD4 SFI1 DUT LIN52 GDF5 RLIG1 MRPL52 GAA ATF5 LETM1 CCDC62 ZNF620 ESRRA YWHAH CCDC183 RAP2C RRM2B LRRC4 DHRS3 UGGT1 PSMD2 HELLS GPER1
UBE3B MTERF2 SLC27A1 TAFAZZIN NAA20 UBN2 TMEM219 AP3M2 NOL9 NT5E POLDIP3 NIPSNAP2 DORIP1 RNH1 PI4KA MOB3C HDAC10 VHL SLC6A9 MCCC2 PDE2A ABHD12 RHBDF2 RAP2A FLT3LG
STXBP5 ANG DNMBP RASL11B ZSCAN5A CELF6 ASXL1 FTSJ1 ABCG2 ZCWPW2 CPEB2 MBTPS1 TSPAN1 ARHGEF40 MGAT4B PCNX3 TEDC1 STT3B CDCA4 MROH6 ASDURF ENTPD6 MIB1 GOSR2 NMNAT1
MIXL1 MAML1 STAT6 DDX59 APH1A CAB39 LZTS2 NIPBL UQCC5 AGPAT5 AARS2 KIAA0753 BAP1 ARPC1B RBM34 NXT2 SRPRA RRAGB BCAT1 TCP1 EIF2S1 ZDHHC2 TRMT5 TMEM45B SYVN1
KLHL8 DST ZNF260 CCDC43 H1-2 TMEM9B HSPD1 GABBR1 PLA2G12A FGFR1 CRK MYO1C COG6 PDE5A TSGA10 ZNF790 HSF4 PURB PSMD6 DUSP4 HLA-C PKIB AKAIN1 VPS37D HOOK1
RUVBL2 TMEM59L SEPTIN1 PPP1R3F CCR10 HSD17B4 PTAR1 DRAP1 CT83 CENPT OR4K17 MST1R ATP2A2 BAG6 CNOT6 SNTB1 SETD5 ASNS CACNB3 CBARP DCAF15 MTPAP IRAG2 UQCR11 CHST3
SHCBP1 MRTFB CERS2 LAMTOR2 GARRE1 TIMM13 EXOSC10 SLC12A4 PDHA1 ADARB1 HSP90B1 PPFIA3 GAS2L2 KIAA1586 STIM1 PDCD6IP WDPCP C8orf44 USP36 AFG2A RAB26 GYG1 SLC25A5 ZBTB9 LTAP1
TPD52 NKIRAS2 CTC1 EPN2 BRCA1 FAM53B ERCC1 IL17D SDHA AGBL5 COA5 TGOLN2 CIZ1 MRPS16 IZUMO4 IFRD1 CDIN1 CYP27A1 SMURF2 NAE1 MICU2 OGA ESYT2 GTPBP6 DOHH
ARFGEF2 TSC22D1 LUC7L2 C1orf174 B3GNT4 TNPO1 NDUFC2-KCTD14 ZC3H12C MTSS2 EMC6 THTPA RANBP3 RPL7 MON1B CCDC6 DDX10 CNPY4 STX5 VAT1 JMJD8 MANSC1 ZNF623 METTL2B PRRC1 DVL1
MSL1 SEC31B SMTN RUSF1 DPM1 COA4 DNMT3A XRRA1 ZNF619 MEX3B SHLD3 UPK3B NADSYN1 MBD1 RPL7L1 TRIP10 RPS17 RILPL1 SMKR1 SCAF4 ZNHIT1 CPT1C NABP1 NBPF1 TTC9C
CDK11A DRAM2 SLC9B2 LHX3 CLSPN GLDC PRR36 CARS2 RTRAF GGA2 TBC1D5 USF2 GAB2 TONSL THSD1 SVBP APOBEC2 PRR11 GABPA OAT XPO7 TXN2 ESYT1 SRD5A1 L3MBTL3
TM6SF2 DMKN DRC8 OSBPL8 GIT1 PLA2G6 PDIA4 AKR1D1 TMEM87A POLR3C WWOX HMG20B SNRPE MRPL51 DUSP6 RIC8A KDM7A GADD45B DHRS11 RPL18A SERPINB9 CCT7 DDX55 EGFL8 TRIQK
TOP2B CLUH RPUSD1 CPAP SLC35E1 TMEM70 PPT1 TTC19 IRX3 AKIP1 AXL CC2D1A PRPF39 DCXR GPR146 MGAT4A BTF3L4 POLM TLE5 VPS4A LARS2 C2CD4B SLAMF8 RMND5A AQR
MAOB MAK16 NDUFS7 NDFIP2 USP39 RBM10 NPTN PHF23 TMEM117 DCAF8 MRPS30 RPL8 OSR2 DRC5 SALL1 BRAP OGFOD2 CGNL1 DNAJB1 LSM4 LMLN NF1 SCAF8 TECPR1 USP20
ZNF879 FAAP20 HNRNPA2B1 WDR43 ASH2L FBXW9 ABHD12B SGSH ZC3H14 CS H2BC18 NRP1 RAB5IF HNRNPUL1 JOSD1 ATP6V1E1 PTPA NME6 FCGRT STX7 ZNF800 CCDC40 DDX54 ZFX KIF4B
KIF18B CBLL1 MARS1 HILPDA CERS4 JDP2 RNPS1 IDS DDX50 RASSF7 MRGPRG HECTD3 PC RBM39 TSNAXIP1 ACVR2A DAZAP1 BMI1 ALG11 NBL1 MAN2B1 BAIAP2 SLC39A7 UXS1 SYT15
RPAIN SELENOH UBE2K RPS4X PYGL ERLIN1 EXOSC1 PHC2 DSTN RPS3A CNRIP1 BAG5 THUMPD3 LGR4 SEPTIN11 RNF40 UBN1 PAQR4 NR4A1 TRMT11 PRKCSH TRIM3 PPP6R3 FANK1 PFKFB4
RGS3 LYPLAL1 RFESD WDR33 PRR7 WDR4 IGFL4 ETV2 CAMKK1 ATG4B SELENOF ADORA2A MRPL21 SMO ENSA ZSCAN25 VASP JAK1 TIGD7 CCDC88C CLCN3 GMFB MOK MLLT1 ARPC3
TMPPE SRRM5 DNAAF10 SLC25A12 PRR4 TXNL1 ITGB1BP1 HTR5A GEN1 CPED1 SCIN MMP15 TEX44 EBPL SMIM1 RASL10B ADD3 MAPK9 DHPS PIWIL4 PTCH2 FBXO24 C1orf122 CTSB TMEM250
ACAA1 SF3A1 USE1 TICRR RBM42 BMPR1A GRSF1 FUNDC2 ERBB2 SLC71A3P SEC22C ILKAP MMS22L PROC ZNF329 TIPIN SNAP47 RHBDD1 LIFR BMP4 EEF1B2 SAMD4B SYNE3 EHHADH GON4L
DNAJA1 ZNF23 ANKLE2 EIF2B1 APBA3 SMYD5 AK1 ZFP36L2 IMPA1 SYP POMZP3 NAB1 USP40 CSNK1G1 GLRX5 CCDC142 FRS3 DRC1 SCLY SLC30A4 ATP5MC3 TBR1 NUCB1 MAFG IGF2BP1
EEF1A1 AMACR SCO2 IFT88 FRS2 CCDC39 MYO19 RPGRIP1L GOLGA2 KANSL3 ACAD9 ZNF853 SLC39A6 PACS1 CAMKK2 INPPL1 VEZF1 TRIM14 RNF10 SGK3 TGIF2 PPP1R35 PDE4A CDKN2C AK4
SDHAF2 C1RL ARHGAP23 IVD H2BC17 THNSL1 ZBTB21 RCN3 DPP3 WBP2 WDR18 MAP3K8 NDUFB3 PRDM15 SEPHS1 RABIF SCAMP2 SF3B4 KIF13A DDX3X POLD3 FGFR2 CKS1B CIC POLE4
ETFDH NFYB RREB1 SLC25A4 CEP131 MOCS3 RFC1 OIP5 KPNB1 KRT18 FASTKD4 KBTBD8 KLHL5 TMEM35B DHTKD1 CCT2 SNRNP70 MRPL16 TTC33 SHARPIN RAF1 SEMA6A RAB11A MRPS27 PIP4P1
NECAB2 SYN2 PPARG NCSTN MFN2 SLC16A6 IPO5 RPL17 XKR8 MICALL1 QPRT DIAPH3 MRPS22 AIP NDUFB2 HNRNPAB SDHD MAP4K5 ATF7 AP5Z1 MYDGF CES2 APOE NDST2 NSL1
CSNK1G2 MAP3K7 MDFI PEBP4 GCK SIGIRR C4B HMGCS1 NDUFA3 QSER1 NUF2 ARRDC2 ALDH16A1 CENPN PLIN3 BGLAP UGP2 CCDC77 SULT1A1 TMEM106A STAG3 FAM50A SH3BGRL3 KIAA1671 CTNND1
HNF1A PIPOX POLR1D PRKACB TRPC1 LYNX1 PRKACA PROCA1 PIN4 RALGDS KEAP1 DNAJC2 GPRC5C BST2 WDR7 ALDH2 METTL8 MRM1 ANXA5 ETFA MMP24OS ASB1 ROBO4 DRC9 GLRX3
OTUD1 DLGAP4 RPS6KB2 CPE NCOR2 RAPGEF4 UBXN1 MTSS1 BRK1 MDK WDR73 SUGT1 VPS4B MFAP3L DNAJC1 DDX39B UBALD1 UNC119B HAND1 CHD4 NSUN6 DNM1L GRM2 RPGR PSD
TXNDC15 ACADSB SLC44A3 PIK3R2 GRTP1 NT5C3B C9orf85 TRAPPC10 PGAM5 NR1I3 ZBTB3 TXNDC5 RBAK RHBDL1 TTC7A SECISBP2 SNAPC5 ARHGAP30 NADK RAG1 ARID2 MTA3 KCTD5 UROD LMNTD2
ZYX ENKUR SOAT1 AIFM1 MOSMO CEP164 MBOAT7 AIMP1 CDH5 CCHCR1 ATP6V1A PDK1 ACACA PLEKHF2 H2AJ ZZEF1 C4A RGS12 ZNF784 GNL3 ZNF771 TMUB1 BTG4 SIRAL2 RSAD1
FAM219B HPGD HMGB2 HS1BP3 ARHGAP1 MYL12A LOC102724159 TFDP1 SNRPC SPESP1 NISCH TBCD METTL22 RAD54L PLD1 DISP3 HS3ST5 PCBP4 EDC4 GTF2A1 NFKBIA SMIM5 ACLY TMEM95 COQ8B
CHPF2 MBP SLC36A4 DNAAF9 SETD1A P2RX4 ROR1 MBD3L1 CHAF1B UPF3A KHDC1 ACADVL DZANK1 TACC3 CYFIP1 TEX10 CREBBP COQ6 ADAMTS1 FRMD4B KRTCAP2 BIRC3 PRSS51 ANXA4 TTLL3
CYCS CDK18 TRAF4 SH2D7 SPRY4 CYP21A2 SSRP1 MAP2K3 SUPT3H DHX37 CEP41 RPS29 CENPH CAMKMT HSPA14 SYNE4 HDAC4 PSMD9 YRDC CLPSL2 RBM15B ZMIZ2 PROSER2 CLN5 INO80E
ARMC2 ZNF516 ZNF81 RPL10 APEH HNRNPU VPS26C GFI1B ARL1 AP2M1 PARP14 SLC35D2 HIGD1A SARDH GCC1 MUC1 RALGAPA2 BCAP31 ATF4 ZKSCAN2 MAST4 SRPK3 POLR1G RABGEF1 CUL7
HCFC1R1 NECTIN2 MRPL18 PROSER1 BTBD19 C17orf113 DTWD2 NFKBIZ TLL2 SMARCC1 MYO15B MYRF PLS1 SAC3D1 CKB CPD ABCB6 RGS5 ABCB10 PAIP2 RPLP0 CSNK2A2 ZBTB34 UROS GPBP1
MYBL1 ZKSCAN1 NPHP1 ETFRF1 ALG8 PTPN23 ARHGDIA NDUFB6 SESN1 SIPA1L3 SNRNP200 FAM76A TAF7 DELE1 UBR3 CFL1 SLC25A40 CHCHD3 JSRP1 THOC6 HEXD LEMD2 NFS1 RAB20 APP
FLOT1 NR2F2 PELP1 MARK4 BSCL2 CYB561A3 LRRC59 BRICD5 TBC1D24 CASTOR3P ACTMAP DAP CCNG2 HPRT1 E2F8 GTSE1 NDUFA11 LDLR SPCS1 LDHA CCNE2 BFSP1 G2E3 ARRB1 RICTOR
PDGFD TRIAP1 PDZD9 CHD8 PPP1R14B SLC1A4 MICAL1 TCTN3 SQSTM1 TSSK2 C6orf120 NFIX H2BC21 MRPL46 NUB1 UBE2D4 CD68 TRNAU1AP SLC25A53 ZNF34 LYAR AKT1S1 GSN PSMA7 PMEL
SBF2 PRSS36 UBE2O SYT5 PAK1IP1 SF3A2 PRRC2A FAM174C MPZ RRAS2 PGD SBF1 ATP8A2 SHKBP1 IKZF4 ZNF511 PNRC2 SOD2 EPS8L3 PPP4R4 P3H1 KLHDC1 ZNF500 CSK RAB8A
FABP5 MANF ICA1L CFB PHF19 TATDN2 PRM1 MON1A TMA16 PHYHIPL CENPW SLC25A6 ZNF709 PPP4R2 PIGN RPS6KL1 SYDE1 STYX MEMO1 SLX9 AMFR USP1 MKI67 TBCB GTF3C2
SPIRE2 TLX2 NFRKB PPP1R13B GCNT2 IL17RD ATPAF2 KPNA2 FBXL17 CREB3L2 LRP1 RBM26 S100A14 ZNF761 UAP1 MUS81 L2HGDH SSBP3 PTPRN2 MT1F PROCR PCP2 EPN1 AOPEP SLC47A1
PDSS1 CREBZF TLCD1 OXA1L AVPR1B SNX9 FBXO25 NELFA SAFB2 PSD2 TEAD2 C14orf93 AFG3L2 MEIS2 NIPSNAP1 EIF2A DGLUCY RSPH10B2 SORBS2 DNAJC18 AP2A2 ZNF773 IRF2 PRKRIP1 URB2
DNAI7 TBCE MAP6D1 TTC12 STIP1 UBIAD1 TIA1 DNAJC19 UTS2B GRK4 ISG15 TMEM60 PLEKHG2 NCBP2 CCDC106 FKBP2 GIGYF1 FARSA DENND6B ZNF692 CRYM DBN1 C18orf21 ABHD16A DOLK
CCDC154 TBC1D30 ANO8 GYG2 ZC3H10 DCUN1D4 ORMDL1 C1QTNF12 MNAT1 RCOR3 LRRC49 MCCC1 NMUR1 MECP2 CAPRIN1 IFT25 KIF23 RAD51D JOSD2 COL21A1 ATIC CTDP1 PI4KB ZDHHC21 DNAJC25
ZGPAT YBX3 UBE2J2 MICB DGKA LMNB1 INTS15 POMGNT1 ZNF510 ZNF100 SNU13 BAG1 TYW1 JMJD1C RBM28 CDH24 PDXK SGPL1 FGFR1OP2 KMT5C SYN3 TMEM44 DHX30 PRMT9 ARAP1
LRRC75B MGRN1 CD74 ACSS1 SLC7A6 ST6GALNAC6 ING5 LDOC1 MYBBP1A KCNH1 EPHB4 HDAC2 RPL17-C18orf32 COMMD10 DLK1 ADCY4 B4GALNT4 MDM4 WARS1 KLF4 PLEKHO1 PEAK1 FAM161B EIF3L REEP5
TLX1 HORMAD2 ABR MOV10 PAXIP1 BCL9L SMIM12 H2AC4 STAG1 HMCN2 COMMD1 RPL11 CCNK ZNF609 BPGM QNG1 DERA SREK1 CEP44 ZNF358 LBX2 RNF130 FAABTP ADAD1 POLR2I
ACSS2 BRAT1 MAT2B WASF1 FAM13A FAM185A IGSF23 CEPT1 PER1 NBN FXN TNIP2 TRMT112 SLC25A26 TNPO3 CAPG SMG5 HIVEP1 KATNBL1 WFDC2 R3HCC1 CFAP298-TCP10L SLC22A4 TIGD3 HECW2
PPP2R5D TMEM184B GTF2B BPTF TATDN1 NLRX1 ZKSCAN7 STARD10 SELENOK MYBPHL TMEM222 GSTK1 TMEM182 ZC3H4 ARGLU1 NCBP3 ABT1 SPRY2 REXO1 OGFOD1 LRRFIP1 ZNF140 ATP2B1 PPM1B AFF4
NEK8 WDR83 MEGF8 ZNF384 AARSD1 B4GALT1 SPAG8 GGCX CBFA2T2 CIAPIN1 MBIP DNAJB5 NUBP1 NFKB1 RNF220 CCER2 LIAS TDRD12 LZIC TAPBPL PDCD10 FAM234B HPS4 SLC26A4 TMEM123
MAT2A RASGRF1 IFT54 DNAAF19 SRSF3 ZNF91 HECTD4 ETF1 MAPK6 PSME3IP1 MKKS SLC68A1 MPZL1 GTF2IRD1 OSBPL11 MAPK13 PUF60 TAF5L SLC35G5 SACM1L SIPA1 THOC7 HMGCR EARS2 PLEKHN1
NPB ZNF446 GPR158 TMEM80 ESR2 P4HTM ECHDC1 TTI1 SCMH1 CDC42 TMEM62 RNF138 NDEL1 COPG1 ANAPC10 GRHL1 DHX9 ZSWIM2 ZNF697 DHCR24 ASF1B SFXN4 COL9A2 ELAC2 YOD1
PGGT1B ATXN7 ZNF527 ECD SMPD4 TGIF1 UFD1 FAT1 KIF26B PTPN6 MRPL50 MCAT FZD4 ABI2 ROBO1 EHD1 FICD IST1 SPNS1 ZNF608 LSM5 RASSF8 SLC5A2 DPP6 MOB1A
PLAA RBM38 DGCR8 LCA5 ANO7 DCBLD1 TICAM2 CLTA TKT POMT2 RTKN IFT74 ZBTB20 PPM1F UPB1 TMX2 MPHOSPH8 RXRB SEC14L2 NEK10 CENPF IRAK1 MBLAC1 NOL7 MATR3
NBEAL1 BET1L CDK16 ZNF142 WDR38 SMPD3 TMEM186 CCNL2 C4orf36 LCAT MIPOL1 MEIG1 KCTD10 SDF2 SZT2 EEF2 TMCO4 NGRN PRIMA1 C2orf15 SHOC1 ERG28 TIMM21 LAMB1 FST
AGPAT3 NFYC ZNF57 AEBP2 PAK1 MASP2 LMBR1 DIABLO CDC40 RARS2 NAPA BTBD1 TMEM39B AKIRIN2 CRABP2 WDFY2 PARP16 ZNF114 PRR12 APOBEC3D ANAPC11 ARL2BP HMGN4 PDIA6 DHX34
AKAP1 C3 CKMT2 KHSRP ITGA6 PIP5K1B ARPP19 CYSRT1 ZNF83 ACOT8 IP6K2 LYN LRRC75A GTF2H4 VMA12 RNF14 QKI PARD3 SFXN1 PYROXD1 SLC13A3 ADM5 GNPDA1 UCHL3 DBF4
MED19 ART5 CELSR3 PLAUR PCSK6 SLC39A1 RAB24 GPR135 CHTF8 SH3KBP1 ACO2 MTF1 FBXO15 TRIM13 DECR1 TMEM63A PSENEN REN TMEM265 SUPT6H UNC13D SLC26A10P HIF1AN TMBIM1 MT1E
TMC8 PPM1A TM7SF2 STXBP2 DGCR2 MED24 PGAP6 TMEM198 PDLIM7 PIP5KL1 HEBP1 UBFD1 TOR1AIP1 CD99 CCDC78 PABPC4 AKAP8L DHX38 ZSCAN30 RPH3AL RALGPS2 CALR3 THBS1 NECTIN1 ZNF345
MXRA8 PATL1 ANKRD27 MORF4L2 RGS14 PTPN9 PSMD11 LMNA DMAP1 ACTR8 F10 LY6G6F SMARCC2 C17orf107 NIP7 PHKG1 NRDE2 CTIF GALNS SIAH1 TIMM8B LRP5 KIAA1958 SLAIN2 SNX1
RHOBTB1 GRB14 STK33 ANGEL2 NOTUM TNS2 FAAH MTMR2 INCA1 SCHIP1 ORM1 PON2 RPL14 MARK2 UIMC1 UQCRC2 PEX3 USPL1 TMED7 BRPF3 CRYL1 POM121 TRABD GTPBP8 MTA1
DERL2 ST3GAL4 TAX1BP3 EGFR UBE2E1 SLC11A2 CSNK1E SIKE1 CCNL1 ATG10 CENPC JPT1 APCDD1 MLH1 SLC39A4 GNAS FIBCD1 MTHFD1L LIN37 ZCWPW1 AP3D1 GIPC1 LACC1 TRAPPC12 TEFM
PILRB RAB40B RNF187 MLST8 KRABD2 PCGF3 ANP32A RGS10 C20orf204 GTF2IRD2B TMEM53 ATP13A4 COX6B2 KLF16 LMF2 PRPF40B SCTR OXSM COPZ1 ZSCAN22 GTF3C5 PHTF1 DSG2 DNAJC10 RPS19
DALRD3 LRRC61 CRLF1 KCTD14 DNAAF5 CYTH1 PRPF31 SMC3 APOB DAZAP2 SNX30 NSD2 MRPL12 POGLUT1 NFKBIE CD109 MEGF6 CYB5R5 NQO2 VWA7 TAF6 LRRFIP2 MYADM MRPS24 PITX1
MOAP1 RFC2 NOP14 SEMA3B YWHAZ ATAD3B MTA2 BCL7B HSCB NECAB3 VANGL1 PISD POGK COL17A1 ANKRD13B CEP192 HOOK3 ZNF274 C9orf78 TOR1A ACAP2 INPP5F PCGF1 CBX2 BNIP2
GDE1 KDELR2 SEC11A CCDC102B ERH AKTIP ABCB9 DTYMK GOT2 TRIB2 KDM5A EIF2B5 SEC31A S100A6 SMDT1 TRAF2 DNAH17 PPP4R3B ZMIZ1 AADAT SETD1B PIK3R1 MAST1 WNK4 CLDN5
RING1 TROAP BCKDK DCTPP1 ZNF76 FBXO28 PLCD1 HIKESHI FAM114A2 ADAP2 C6orf47 DDX19A BCOR ARL6 CEP170B PLOD2 DGKZ RAB4A PROX1 SLC38A6 NAA50 REEP6 HNRNPL TFAP4 RNF216
HAUS8 C6orf62 TUT1 KAT2A ECPAS RAB4B LIMD2 PIH1D1 GIPC2 EIF5B DERPC PIK3C2B MRM2 MARVELD1 IK GHRL ZNF205 AP4S1 CILP2 TBC1D31 SLC67A1 ING2 ACOT1 C8orf58 C18orf32
KPNA3 SMARCAL1 NEDD1 GOT1 MTAP ASNSD1 TMEM67 NR2C2 PPP3CA PFN1 DAW1 FDXR WDR74 NBPF11 GMNN ID2 RBM12B PSMG1 CISD3 ITPRIPL2 NCOA4 CBL HDAC7 CD37 TAMALIN
MACROH2A1 ZKSCAN5 TAF15 BBS4 COX7A1 IL17RC TELO2 MALT1 DIAPH2 PHF3 SEZ6 EMC1 PPM1M CLCN2 VEGFA HTRA2 GPSM2 SEPTIN8 MRPS6 SYNGR4 SEH1L FAM91A1 APPL2 DYNC2I2 ANKEF1
MAX ERI2 PPAN TSPAN31 ARAF ZNF263 MKLN1 ZNF487 VPS36 CYRIB TMC6 ODR4 IPO4 DNM1 DCAF7 GAD1 SPRTN URB1 MAP2 TMEM79 RALBP1 ATP1B1 CUL3 PPP1R9A RNF121
PGPEP1 ANXA11 MYC DYNLRB1 TMEM184C SOCS4 SLC61A1 COQ4 COA7 PKP4 FAM120AOS DNAI4 TSC22D3 FBXO36 PDF USP53 ZBTB11 FKBP4 ZFAND2B NEIL2 TAF1D IGF2 PLCD3 PCYOX1 POLR2F
LUC7L3 SLC25A45 PTGR3 CYB561 ELL2 ZNF20 TMEM120B KCNK7 TENT4A MBD4 SPEF2 SIVA1 FBXO8 DCUN1D1 ATP6V0E2 PSTPIP2 GAS2 TOM1L1 RBM33 STK10 RPAP1 PUM1 PFN4 RNF181 RBSN
CORIN YWHAE ZNF432 NUP50 FBXO9 PKD1 PIERCE1 C1orf35 TARBP2 USP11 SELENOS SLC35F5 SERINC5 TCTN1 NRM SYNJ1 KNOP1 RBM6 ZBTB38 RHPN2 RALA ITK USP4 SLC66A1 RBMS1
VDAC2 ELAVL3 PITHD1 AKIRIN1 SLC16A8 TRMO PPP1R11 FOXA3 MRPS18A ZCCHC4 RCN2 PRDM10 FBXO34 NHLRC3 AMH MANBA CHD9 FYRD1 USP30 VPS54 LIX1L INTS13 NDUFS1 GRB7 ARHGAP17
REC8 OAZ3 PRMT5 PGRMC2 PCDH9 HLF PCMT1 MGMT ASPDH NEK3 ZNF789 KDM5B M6PR ZNHIT6 GNL2 SLC3A2 FBXW8 ARRDC3 P4HA2 PTCD3 CDK12 CLDND1 WDR35 PTPRF ACOT9
PIP4K2B RPL27 BUD31 ZC3H12A RABL6 ARFGEF1 CTTN TSSK4 SAMD4A TFPT GPS2 ZBTB7A MISO1 LGI3 PPP1R12C TMEM106C USP9X ZNF514 IFT20 CPNE1 ZNF581 RPS23 OPA1 OSCP1 CYP26B1
LBR PHF1 STK11 TMEM97 CNOT3 UPP1 NFE2L2 KHK LANCL2 MBTPS2 GYS1 TMEM37 PRKCD DECR2 PEX13 PLEKHD1 AP1G1 INSR TMEM208 CHCHD2 SLC43A1 FOS ITPR2 DCTN1 DENND1A
EMC8 MTNAP1 CLTCL1 NFE2 MAGED2 ZNF529 CNPPD1 ZNF346 CACTIN HMMR DSC2 MKS1 GPI POR VPS29 CDC25B UPF1 SERPINB1 EFHC1 SEPTIN2 MIA2 GANC FAM204A EMILIN2 HAUS4
SMIM26 PSMA2 PRKAG1 NDUFA12 RBM15 PWP2 SPRED1 ZNF7 CLIP1 ICAM3 RPL7A HSPA5 JADE3 POLR1H ACOX3 JTB ENO3 UQCC6 RHOQ KIF11 MYL6 ZNF654 ZNF774 CIMIP6 ADAM9
PNKD MOB4 WNT2B FOXQ1 HP1BP3 HDHD2 DXO PRPSAP2 ZNF213 ZKSCAN8 LY6G5C GLUL CTDSPL POLG2 LRRC71 OR51Q1 TNFAIP3 SRGAP3 GCDH CCDC57 MIS18BP1 CRELD1 NGLY1 PGAP1 GLYR1
EXOC1 ZCRB1 HBP1 PIM2 ODAD3 FAAP100 RUFY2 COX6C DNMT1 HELZ RIN2 ACSL1 SLC39A9 ZRSR2 FAM81A BLOC1S6 IFT46 GALNT4 CDC34 TLCD5 EFCAB13 MFN1 FBXO2 CAV1 MSH3
TTLL1 ROGDI BCL2L13 ATAT1 COL6A1 ZMAT1 PCGF2 GTF2H1 TBC1D9 LNP1 MFNG TBXAS1 NUBP2 EPAS1 BZW1 DVL2 CARMIL2 MTRES1 TUBGCP2 ANO9 KCNMB4 RNASEK-C17orf49 TIGAR ARHGAP32 MRPL15
FAM169A EEF1AKMT1 ZNF548 TET3 UBE2H ZBED5 EIF1B SOS1 ACBD4 PEX1 FAM120C C11orf98 USP49 E2F7 SLC7A1 JAK2 FGFRL1 ADAP1 PPP2CB CRIPAK CEMIP2 HMCES CHRD HUNK SKA3
PAFAH2 CCDC7 RLIM DBI PDIA3 COX4I1 KIF21A DIPK1A MMS19 PTBP3 UBE2G2 CTBS TMEM179B SMCR8 ARL6IP1 PFDN2 CFAP210 ARHGAP40 LOC441493 PPP2R1B DHRS2 CAPN10 NUMBL TAFA2 KMT2E
KBTBD3 DDX47 TUBB BCS1L HMGN1 SMAD3 TNNC2 ZC3HC1 NANS SLC25A51 LRRC56 PABPC1 CAMK2D VPS8 COMMD6 TMEM183A LAT ZSCAN31 UTP18 HCFC1 TMEM138 AHI1 XKR9 GASK1B TMEM68
TRPC3 MESP1 CDK6 NUP43 CDC42BPA STAT2 PREB DGKE CD83 PSMD4 TMEM214 KREMEN2 NKX6-2 ENOSF1 CZIB PRDM4 CEP290 FKBP8 WNT5B WWC1 ACBD3 WASHC2C SLC33A2 RAB3IL1 DAD1
ABCD1 KATNAL1 ZNF561 ZC2HC1C HMGA1 UTP4 MERTK ORC4 FGFR4 WDR20 SLC6A8 COX5B C12orf43 HDAC1 SLC35D4 PHF14 VPS45 IPO11 IL40 NPM3 CCDC110 TRAK2 DEDD2 VPS39 ABCB4
ARMC5 TRPC4AP NCAPG2 IGLV1-51 PUS10 GOLPH3 ARSA FAM229A PRKCE CIAO1 GDPD5 NOB1 PCBP1 MAST2 STX10 MPHOSPH10 STXBP4 HNRNPA1 MAPDA MAU2 MRPS12 MACF1 KLLN TSEN15 KIFC2
HIGD2A TK2 TTC3 WHR1 RPS28 PLEKHB2 LOC730098 TTI2 PTEN TCEA3 HIPK2 C12orf60 DNPH1 PARP1 ZNF569 RPL29 ZFP36L1 FBXO4 MOSPD3 LSS ZNF639 GATAD2B AP4E1 MON2 CHTOP
CLINT1 DMXL1 POLRMT EML2 PTK2B NOD1 NUP54 SRSF11 RAB43 ANKMY2 NUP42 EIF3H GPR137 RPL35A IL13RA1 KISS1 BTRC SLC39A14 ISYNA1 CASP9 PHTF2 ACYP2 HSP90AA1 STRADB SRSF2
RHOA DPY19L3 EBAG9 SMAP1 PKD1L2 IFT52 SAR1B NR5A1 JARID2 EIF4EBP3 CNNM2 FDFT1 UBA2 SORT1 YBX1 COX15 CLK1 CLBA1 CRBN CEP43 ACAP3 CNKSR1 GSTO2 TNIP1 RERG
HDDC3 CNTD1 NRXN2 SMPD1 ZNF558 ZMAT5 H2AC12 GATA4 RXYLT1 PINK1 CAPZB RHBDD3 DLX6 ATP6V1E2 ABCB8 SLC35B2 MED13 CLK3 PTCHD4 IFI27L1 TAGLN ZNF787 ALKBH5 GPCPD1 EHMT2
LAMTOR4 DYNLT2 TMTC4 ZHX2 ZBTB4 FHIP1A PBX3 TUBGCP6 NRIP2 CCDC137 SH3BP5L RIT1 IFT57 IL5 FCHO2 ZCCHC14 DTD1 COQ8A CFAP144 CSRNP2 PITPNA CCT8 WARS2 ZNF419 PCNT
KLHL23 RIC8B PFDN4 CHD7 CRLS1 LGMN ESCO2 CALM3 ZNF35 MACROD2 TF HPN CCDC146 FIZ1 LTBP4 NOP2 GCFC2 MYOM3 GRK3 SERHL2 CDAN1 MNX1 HNRNPF OTUD5 BORCS7-ASMT
FBXO43 MTHFD2L MAMDC4 EFTUD2 NOP53 ID1 SNRPD2 SLC18B1 SPTLC1 DKKL1 ZBED4 MYO6 SYMPK KLF6 MED17 SNX21 MRPS14 PHACTR2 DMTF1 EPHX3 FBLN1 BBOF1 PSMD13 RCCD1 TATDN3
PTPRH GPR137B ZNF778 PSPH TMEM42 DHRS4L2 HAMP TBC1D1 CCDC32 NIT1 GP6 KDM4B PFKM RNF111 ZFYVE28 PTPRS ERVK3-1 SS18L2 CYBA TMEM147 KANK2 ELOVL1 ZFP91-CNTF TCP11L1 GPR137C
SYCE2 MARCHF6 VSIG10L INPP1 UBE2F-SCLY SLC6A6 RPS6KA5 LIN54 RNF213 MRPL17 SET UBE2W CRYBB2 VWA1 TGFBR2 TTL ACTN1 MEIKIN WDR54 NAXE AHCY SUPT5H CUL4A ZBED3 METTL25
UBQLN4 TTC14 MVB12B NUDT4 GNA13 QPCTL GET4 HSD17B12 TBC1D25 PUS1 TLCD4-RWDD3 SERPINF1 PCDHGA8 NEU4 ACBD5 FPGT LYRM9 KDM4A BCAP29 ZNF577 VPS28 NCAPG IPO13 IL1R1 MAPRE2
BCCIP PRR5-ARHGAP8 NFU1 VAPA TRIM24 ST3GAL2 TTC6 SSC4D HMOX1 RNF227 GDPGP1 MAP7D1 ERMARD RILP TRIB1 PDE6B LPCAT4 SPAG1 PASK BBIP1 NMB C17orf75 MPG CAMK1G DDX6
KLC1 ZNF181 CCDC200 TRIM28 KLRG1 TSEN34 TNFRSF25 SINHCAF DNPEP PLSCR3 GNB5 KHDRBS3 UTP15 STAT1 ROBO3 BTG1 ZNF587B PDE9A RASGEF1B ANAPC7 ZNF513 BICDL1 UVRAG UBB PHF20L1
COLEC11 MTARC1 PPP3CC PLA2G15 OSCAR ZNF362 CYBC1 TCTA HNRNPH1 ODC1 PARP12 ZDHHC4 ABCD3 BACE1 SORBS1 RNASEK FCSK TRAPPC2 LARGE2 FAM131A ANKRD49 ITGB1 C22orf39 IGDCC4 METTL21A
SERAC1 ABCD4 SAP30BP IMMP2L PRDX5 SNX15 PIP5K1A VARS1 CISD2 MAPKBP1 HPS1 DOCK4 FXR2 RHCE LMTK2 MAZ FNDC3A POLR3F DAG1 CXorf58 EPS15 PVR MED15 RBBP4 TOP1MT
CCDC30 SUN1 HIP1 GLUD1 MICAL3 SRM TP53TG5 PKNOX1 AGAP5 CNOT4 YWHAQ CDC42SE1 CABIN1 MTERF4 EIF4G2 AZI2 VPS33A CHPF C12orf57 ITSN2 FAM13B ARHGAP12 ACTR10 EED SETX
ESPNL C12orf76 APOL1 PA2G4 TACC2 FAM24B ZNHIT2 PEX14 IQSEC1 SPPL2A ESAM SFT2D1 RTF2 DDX41 SMARCA1 DHX32 NPC1L1 NUDCD2 BEX3 ZNF251 PLEKHO2 CNBD2 PSRC1 VPS51 OVCA2
CASP3 TRAPPC11 LENG8 ATAD2 NDC80 HM13 NTHL1 ST3GAL1 PHLDB3 ALG1 VPS35L PANK1 HERPUD1 DNAH10 MED12 TMEM121 KRT8 NUP214 PDPK1 ELP2 KCMF1 MATN3 CCDC18 MBTD1 GZMM
HDAC5 TRIM74 SMAD1 CRAMP1 SGK1 POT1 BRF2 ZNF615 TRAM1 AP5M1 SUN2 RPS2 ITGB7 PROSER3 RBAK-RBAKDN CEP250 FBXL19 NAIF1 LAMTOR1 A3GALT2 BCAR3 WIPF1 HSF1 RRP8 NR1H2
ZNF2 UBR7 TMEM43 NEK9 PIK3CB GSTA4 OSGEP CRTAP CCNDBP1 UNC119 LRRC42 IL17RB COG2 KRABD1 SEPTIN9 ATXN2L ELOC ING3 RPS20 SMIM8 SLC5A6 TRUB2 PDCD2 BBS9 INHA
JMJD7 ARSD CCL19 ARMC8 ATG9A OCIAD1 FUT4 MLF2 SDCBP2 PLAG1 CDK5R1 NAA15 HMGCL WEE1 GPN2 BCL10 HSPA1L ZNF276 EIF4ENIF1 PIH1D2 PSMG3 TNXB MAFF ENOX2 PLPPR2
GPR157 CADM1 NPC2 HS6ST1 ROPN1L RAPGEF2 YPEL3 SYCE1 PSMG4 TRAM2 SLC23A1 ULK3 MAPT METTL17 ANKRD46 SPMIP6 NSMCE1 TBCK JADE2 SLC33A1 AK6 DNTTIP1 EEA1 PER2 LPP
SLC25A11 TDRD15 USP45 PIGV CLK2 ASH1L LGR5 BTG3 EPHX2 OVOL2 SLC71A1 RIPOR1 RHOBTB2 SMIM13 POFUT4 MT-ND4L NAA60 SPRING ATP6V0D1 CCDC22 CYC1 ARFRP1 GZF1 NLK SAAL1
MSH6 ATMIN UTP14A SCCPDH CDC42EP1 DCBLD2 KRIT1 IL32 STK24 LACTB BIRC2 DCAF4 EIF4A1 CTDNEP1 SOAT2 SLC2A1 VRK3 TNRC18 SLC27A5 PIEZO1 TBKBP1 TEX264 IBA57 ZNF622 SIGMAR1
RBFA PCMTD2 TMEM94 PPARD TSPYL2 H2BC4 CNOT2 ADAM32 FBN1 INTS2 ATXN7L3 SEC14L1 TRIM26 TXNRD1 GATAD2A BCR ALDH6A1 SNRK ACAT2 TMEM51 IKBKB SS18 ZNF331 SPATA33 MEF2D
HDLBP ATP5F1E PCTP EFHB NUP85 ERN2 DDX49 NFE2L3 RHOG ZBTB14 KCNS1 SLC19A1 TRA2B CYB5B RBM3

Transcription factor: AGO2 (argonaute RISC catalytic component 2)
